# ZNF500 (zinc finger protein 500)

Organism: Homo sapiens
Source: ChEA3, Enrichr query co-occurrence library
Content: the 300 genes that most often appear with the factor in gene lists submitted for enrichment analysis

Co-occurring genes (298):
HOOK2, SRCAP, HHAT, NCOA3, MAPK8IP3, BCL9L, PDPK1, PKN1, DDIT4, ZNF646, KDM6B, GDF15, MELTF, FANCA, TCF7L1, CTDSP2, NFIC, NEURL1, ZFHX3, MNT, MTHFR, UBALD1, EGR1, LRIG1, FOSL2,
RAB40C, NCOR2, ZBTB40, RERE, PXDN, RUNX1, SETD1A, ARMC5, KLF6, ZBTB16, GNPDA1, RNF44, ITM2C, LRCH4, RNASE12, PKD1, MXD4, MYO18A, ZFP36L2, KMT2A, SGSM2, TP53INP1, ADCY9, CLCN7, KAT6B,
BTG2, POLR1G, NFAT5, E2F2, JARID2, BHLHE40, MZF1, H2AX, SREBF1, ZBTB20, ZNF609, ID3, TNPO2, MGRN1, CEBPD, KDM4B, AAK1, LENG8, PHF12, ITPKB, CADM1, ZBTB7A, ERBB2, CAMK2G, ZNF598,
SLC9A1, BAZ2A, NFIB, CLSTN1, CADPS2, TRIM28, FEM1C, KLF7, ZNF276, ZNF74, DDR2, QSOX1, MIB2, LTBP4, FBXL19, ZNF692, THRA, SRRM2, ZNF786, FBRSL1, VPS37B, GIGYF1, FBRS, CAMTA2, TNRC6B,
MEIS2, POLR1B, RPL28, MKNK2, WDR90, PRKCSH, PTDSS2, FOXO3, ZNF362, SCAMP4, FOS, CTIF, TRAF3, NUP210, MRPS7, SMIM29, TFAP4, PACS2, SLC1A5, CHD3, ZNF652, ZNF629, CHD6, JUN, DDX17,
CAPN15, TP53, ZKSCAN1, SLC2A1, ARID1A, SLC27A1, RAB11FIP3, MMS19, JUNB, SIX5, ANKRD11, PGAP3, PIEZO1, RARA, BTG1, CBX6, LPP, ITPR3, ZNF785, PIGQ, CIC, SMARCA4, LZTS2, EHD1, TBC1D16,
KMT2B, NEIL1, VEZF1, SOX4, ULK1, ZNF48, COLEC11, PTPRF, UBTF, ANKS3, N4BP2, CFLAR, MLXIP, KLF13, PCDHGA5, NFIX, CITED2, MTA1, PCDH1, SH3PXD2A, RAB15, DNPEP, BCL7A, PHACTR4, MAP3K9,
LRP10, CAPN1, LTBP2, CREB1, AKT3, THBS1, IDUA, USF2, PML, ABCB1, BRD2, ARHGAP26, LCOR, FAM89B, NR3C1, LDLR, DAPK3, MDM2, CELSR1, PRRC2A, ZNF827, RXRA, MDM4, ADNP, MMACHC,
TAOK2, FASN, MYC, CRAMP1, ZNF696, CDAN1, ZBTB48, CREBBP, DST, MXD1, ARHGEF17, DOT1L, EP300, MAP3K12, SLC22A5, AGAP1, HDAC4, FNBP4, E2F1, CCN1, TNRC18, NUMA1, ANKRD52, DNMT3A, TUBGCP6,
BDH1, ROGDI, E4F1, ZNF184, PLPPR3, SIVA1, LAMA5, GATAD2B, AHDC1, FOXP1, ARRB1, ZFP36, MPRIP, BIN1, SUSD6, HNRNPU, RUNX1T1, CHD4, RPS9, WEE1, PIDD1, RPL14, SIRT1, EEF2, CDK13,
KATNIP, MEF2D, SPPL2B, WDR81, SOCS3, OBSL1, PIGU, HOOK1, KLHL21, FSCN1, MLF2, PATZ1, FBXO34, NISCH, ZNF446, POLRMT, TMEM63A, LRFN4, CTSB, IFFO2, ZNF394, PLXND1, SPG7, MAX, PLEC,
ZNF668, KDM5B, BRD3, CLIC4, TTYH3, CABIN1, MAP3K3, ITGB8, NAGPA, TNK2, EHMT2, TCF7L2, AHNAK, BBC3, HIVEP3, LPAR1, SESN2, MTF2, TBC1D10B, UBE2O, ALDH5A1, MLLT1, PBX1
